Organism: Homo sapiens
Source: ChEA3, GTEx co-expression library
Content: the 300 genes whose expression follows the factor's most closely across GTEx samples

Co-expressed genes (300):
ZNF221 ZSCAN20 ZNF665 GOPC KLHL9 LINC00630 ZNF625 ZNF283 ZNF225 POGLUT2 MTX3 EDA2R TAF1A ZNF354C TNPO1 UGDH-AS1 ZC3HAV1L ZNF214 ZNF84 GPX8 PCDHGB3 ZSCAN12 GCC2-AS1 FKTN BAZ1B
PCDHGA7 PRIMPOL EIF2AK4 PCDHGB4 ZNF322 DNAJC13 PCDHGA6 PUS7L RAD50 ZNF501 PAXIP1-AS2 PCNX4 POMK IRAK1BP1 EVC ZNF268 ZNF699 FKBP7 IGF2BP3 FKBP14 YY2 PCDHGA11 NID2 ZNF573 TRAM2
OR7E12P ALG10B TBC1D19 CALU ZNF572 ZNF286A ZNF32-AS2 VIRMA TYW3 CASP8AP2 KIAA1586 TRPM7 MBTPS2 RBM12B LNCTAM34A ZNF337-AS1 TMEM263 ZNF718 DCBLD2 TAS2R31 ZNF132 COL6A3 ALG11 ZNF454 SP2-AS1
FBN1 ZFP82 MED1 ASCC3 DCAF17 TRIM44 NF1 TET1 HCG11 SHPRH PABPC5 ZMYM4 POLK MIR199A2 RAB3GAP2 PCDH18 SEC31A RECQL ZNF623 ZNF45 SLC24A1 CCBE1 ZZZ3 CEP290 IRS1
PRKDC SOCS5 FAM156B RECK NT5E SLX4IP FKBP10 FAP CEP89 PAPPA PCDHGA4 STT3A CHAMP1 ZBTB12 CHML ZNF347 FANCB IPO9 GAS6-DT ZNF234 CYB5R5 EXT2 UTP23 HTR7P1 RCN1
ICE2 COL5A2 TAF2 ZNF527 ALG10 CCDC122 ARSK FBXW8 TMX3 THOC2 DNM3OS VGLL3 UXT-AS1 TMEM184C ALDH1L2 STXBP4 VESTAR GNAS-AS1 POLH CDK4 JRKL OLFML3 DROSHA EMC1 PRKD1
SEC14L1P1 TMEM267 NUP160 SUCLG2-DT DOCK7 NPM1 ETAA1 DTWD1 LINC01775 FAT4 SRSF10 ANKRD36B ZNF790-AS1 ZNF70 CHST14 HCG25 SPIN3 GTF2H3 ZKSCAN7 ZNF660 COL1A2 EPRS1 HEATR1 FAM66B SLC16A1-AS1
LAMC1 LINC02454 GLG1 SPIN2A ZNF311 TRAM1 ZNF260 ZNF28 ZNF790 TRIO TMCC1-DT AASDH ZNF621 KIRREL1 TMSB15B ZFP37 ZNF737 ANAPC1 U2SURP MME ZNF880 ZNF618 DSEL NME7 TRIM56
SCAF11 ZNF891 LINC00619 ARSJ BBS7 ADAMTSL1 USP34 LINC01111 ZRANB2-DT ZNF529-AS1 DPY19L4 SPART-AS1 FBXO22 RBM43 RIMOC1 LINC01204 INVS KHDRBS1 ZNF112 LATS1 CDC27 ZNF37A BDP1 POFUT1 DUBR
SLC35B2 ICE1 EPG5 ADAMTS6 FCF1 SEPTIN11 ERCC6L2 POP1 CPLANE1 MTAP FAM111A-DT DSCC1 ULBP3 PGBD4 DEK ERCC8 ATRX ZNF397 FAM24B CYP7B1 GANAB ADAM9 TBCK SMARCAD1 MGAT2
ZEB1-AS1 CCDC80 FAM218A KRIT1 ZNF594 ZNF491 HDX TAF1 CEP120 NEK9 ZNF215 MTDH TCF12 CLMP EFEMP2 YAE1 ZBTB38 GUSBP2 ZNF320 CDH11 PRR16 SSB LINC00517 TAS2R19 PCDHGB2
DIRC1 COPB1 EEF1A1 PCOLCE PHF6 ZNF626 CUL4B CENPI WNT5A COPA SRGAP1 C4orf46 METTL15 TUBB DYNC2H1 ADGRA2 CSNK1G3 ZNF578 RHBDD1 P3H4 UTP14C YLPM1 ZNF785 TWIST2 B3GNT9

Transcription factor: ZSCAN23 (zinc finger and SCAN domain containing 23)
